# pre-malignant neoplasm

Organism: Homo sapiens
Source: Alliance of Genome Resources disease annotations
Evidence codes: IAGP association of genotype and phenotype; IDA direct assay; IEA electronic annotation; IEP expression pattern

A disease of cellular proliferation that results in abnormal growths in the body, which do not invade or destroy the surrounding tissue but, given enough time, will transform into a cancer.

Associated genes (39):
- ACE (angiotensin I converting enzyme): implicated via orthology, IEA based on Ace (Rno)
- ATM (ATM serine/threonine kinase): marker via orthology, IEA based on Atm (Rno)
- BAX (BCL2 associated X, apoptosis regulator): implicated via orthology, IEA based on Bax (Rno)
- BID (BH3 interacting domain death agonist): implicated via orthology, IEA based on Bid (Rno)
- CASP3 (caspase 3): implicated via orthology, IEA based on Casp3 (Rno)
- CASP8 (caspase 8): implicated via orthology, IEA based on Casp8 (Rno)
- CASP9 (caspase 9): implicated via orthology, IEA based on Casp9 (Rno)
- CDKN1A (cyclin dependent kinase inhibitor 1A): marker via orthology, IEA based on Cdkn1a (Rno)
- CDKN2A (cyclin dependent kinase inhibitor 2A): implicated via orthology, IEA based on Cdkn2a (Rno)
- FAS (Fas cell surface death receptor): implicated via orthology, IEA based on Fas (Rno)
- FOS (Fos proto-oncogene, AP-1 transcription factor subunit): marker via orthology, IEA based on Fos (Rno)
- FOXP3 (forkhead box P3): implicated, IAGP PMID:31177386
- GLI1 (GLI family zinc finger 1): marker via orthology, IEA based on Gli1 (Rno)
- GLI3 (GLI family zinc finger 3): marker via orthology, IEA based on Gli3 (Rno)
- GSK3B (glycogen synthase kinase 3 beta): implicated via orthology, IEA based on Gsk3b (Rno)
- GSTM1 (glutathione S-transferase mu 1): implicated, IAGP PMID:28182092; IAGP PMID:14735473
- GSTP1 (glutathione S-transferase pi 1): marker via orthology, IEA based on Gstp1 (Rno) | implicated, IAGP PMID:28182092
- GSTT1 (glutathione S-transferase theta 1): implicated, IAGP PMID:28182092; IAGP PMID:16475728
- HLA-DQB1 (major histocompatibility complex, class II, DQ beta 1): implicated, IAGP PMID:16803516
- INSR (insulin receptor): marker via orthology, IEA based on Insr (Rno)
- MAPK1 (mitogen-activated protein kinase 1): implicated, IDA PMID:23467982
- MAPK3 (mitogen-activated protein kinase 3): implicated, IDA PMID:23467982
- MAPK9 (mitogen-activated protein kinase 9): marker via orthology, IEA based on Mapk9 (Rno)
- MUC2 (mucin 2, oligomeric mucus/gel-forming): marker via orthology, IEA based on Muc2 (Rno)
- MYC (MYC proto-oncogene, bHLH transcription factor): implicated via orthology, IEA based on Myc (Rno)
- NFKBIA (NFKB inhibitor alpha): marker via orthology, IEA based on Nfkbia (Rno)
- PPM1D (protein phosphatase, Mg2+/Mn2+ dependent 1D): marker, IEP PMID:12021784
- PTCH1 (patched 1): implicated, IDA PMID:22945423
- SFTPD (surfactant protein D): marker, IEP PMID:18779194
- SHH (sonic hedgehog signaling molecule): marker via orthology, IEA based on Shh (Rno)
- SMAD3 (SMAD family member 3): implicated via orthology, IEA based on Smad3 (Rno)
- SMAD4 (SMAD family member 4): marker via orthology, IEA based on Smad4 (Rno)
- SMO (smoothened, frizzled class receptor): marker via orthology, IEA based on Smo (Rno)
- STAT3 (signal transducer and activator of transcription 3): marker via orthology, IEA based on Stat3 (Rno)
- SUFU (SUFU negative regulator of hedgehog signaling): marker via orthology, IEA based on Sufu (Rno)
- SUV39H1 (SUV39H1 histone lysine methyltransferase): marker via orthology, IEA based on Suv39h1 (Rno)
- TFF3 (trefoil factor 3): marker via orthology, IEA based on Tff3 (Rno)
- TGFB2 (transforming growth factor beta 2): marker via orthology, IEA based on Tgfb2 (Rno)
- TP53 (tumor protein p53): marker via orthology, IEA based on Tp53 (Rno)

Further genes annotated to more specific terms (142):
XIAP CTNNA1 CARM1 TGFB1 PHB1 ZNF354A ANGPT1 CDK4 MIR21 SOCS3 AURKB ST14 CADM1 NAT2 DLG1 ERCC6 POLH ERBB4 LEF1 TYMP FLT1 CTNNB1 ALOX5 CASP1 STAT5A
ERCC3 HDAC6 SOCS1 AKT1 RUNX3 MMP9 BRCA2 VEGFA MLH1 DDB1 CCNE1 FGF6 FGF8 RELA PAK2 KLK10 ESR1 ERCC2 SFRP1 TERT DDB2 BTG2 ERCC5 CCNG1 NOTCH4
AURKA PDGFRA AMACR CYP26A1 H2AX HLA-DRB1 CD274 HIF1A PTGES FANCF TERC CREB3L4 XRCC1 HOXB13 TP73 CCND1 ERCC1 AREG FASLG NUF2 TP63 RXRA XPC RB1 BCL2
PRSS8 CSF1R APEX1 MAP2K6 AR FZD4 PTEN PTGS2 SNAI1 TFF1 PGR HDAC2 KNSTRN SFN AXIN2 BRCA1 TIMP2 BNIP3 PDCD1 CCND2 PTK2 BIRC5 LRP1 PRKCA HDAC1
FOSL1 ESR2 ADAM9 CASP6 TIMP4 POU5F1 CDKN2B PDPN IGF1 MMP2 SKP2 MSH2 TERF2 MKI67 CYP19A1 IGFBP6 XPA MGP SRC ANG MAP2K4 MAP2K7 SOCS2 ERBB2 THRB
IGFBP3 SLC30A4 ERBB3 SRSF1 ALPL CCNB1 CDH1 CDKN1B ERCC4 TLR9 IL1B ANXA1 CD46 AKR1C3 TOP2A IGF2R OCA2

Identifier: DOID:0060071
Synonyms: Precancerous Condition; precancerous conditions; Preneoplastic Condition; preneoplastic conditions
Parent terms: is a disease of cellular proliferation
Child terms with annotated genes: xeroderma pigmentosum (12); in situ carcinoma (129); actinic keratosis (4); Leukoplakia (12)
